Organism: Escherichia coli K-12
Source: Gene Ontology annotations
Aspect: molecular function
Evidence codes: IBA biological aspect of ancestor; IDA direct assay; IEA electronic annotation

Genes annotated directly (3):
- endA (DNA-specific endonuclease I): enables, IBA
- tatD (3' -> 5' ssDNA/RNA exonuclease TatD): enables, IDA PMID:10747959
- ycfH (putative metal-dependent hydrolase YcfH): enables, IEA

Further genes annotated to more specific terms (46):
yhbQ, orn, rnm, recB, cas3, rpnB, uvrA, nfo, sbcB, rpnE, recD, mrr, rpnC, cho, rpsP, smrA, recE, xseA, yqgF, recA, cas1, vsr, ygdG, polB, nei,
uvrC, sbcC, hsdR, recJ, rayT, mutM, mutH, mcrC, xthA, uvrB, ruvC, sbcD, McrB-S, nth, nfi, rusA, recC, ralR, xseB, rpnA, rnt

GO term: DNA nuclease activity
Catalysis of the cleavage of ester linkages within deoxyribonucleic acid.
Identifier: GO:0004536
Synonyms: deoxyribonuclease activity
Parent terms: is a nuclease activity; is a catalytic activity, acting on DNA
Child terms with annotated genes: DNA endonuclease activity (34); DNA exonuclease activity (20)
